Cancer of Neck
Homo sapiens, DisGeNET, all sources

UMLS: C0746787
Class: Neoplastic Process

Score 0.3 or more (25):
AREG, BCL2, BCL2L1, CEBPA, CSF3, DPYD, EGFR, FAT1, GPX1, GRP, MAL, MAPK1, MAPK3, RAD51, RARB, STAT6, TGFA, TYMS, UROD, VEGFA, XRCC3, BAP1, TP63, APOBEC3B, PRAME
